Phenotype: golgi apparatus morphology variant
Species: Caenorhabditis elegans
Database: WormBase phenotype annotations
Description: Any variation in the form or composition of membrane bound organelles, known as the Golgi apparatus, that traffic material from the endoplasmic reticulum or various endosomes, and process proteins for secretion, compared to control.
Identifier: WBPhenotype:0002096
Parent terms: is a cell component morphology variant

Genes whose perturbation gives this phenotype (7):
- F25H2.4 (MPN domain-containing protein): (RNAi) WBPaper00041129
- F49C12.12 (DUF1648 domain-containing protein;Ribonuclease kappa): (RNAi) WBPaper00041129
- hpo-34 (Protein kinase domain-containing protein;ZM domain-containing protein): (RNAi) WBPaper00041129
- ifo-1 (Intermediate Filament Organize): (RNAi) WBPaper00041129
- lpin-1 (LNS2/PITP domain-containing protein): (RNAi) WBPaper00041129
- sql-1 (GRIP domain-containing protein): (allele) WBPaper00042072
- tfg-1 (Protein tfg-1): (RNAi) WBPaper00038310
